Organism: Sus scrofa
Source: Gene Ontology annotations
Aspect: cellular component
Evidence codes: IEA electronic annotation

Genes annotated directly (3):
- PARD6A: part of, IEA
- PARD3: part of, IEA
- PRKCI (protein kinase C iota): part of, IEA

GO term: PAR polarity complex
A protein kinase complex that is required for the establishment of a cell polarity axis during the cell division cycle. Binds directly to activated CDC42 GTPase and is required for orchestrating a cellular gradient of CDC42. In S. cerevisiae components are: BEM1, CDC24 and CLA4; from worms to vertebrates it contains a PAR6 protein, PAR3 protein and an atypical PKC.
Identifier: GO:0120157
Synonyms: apical polarity complex
Parent terms: is a serine/threonine protein kinase complex
